GO term: positive regulation of presynaptic membrane organization
Species: Rattus norvegicus
Database: Gene Ontology annotations
Description: Any process that activates or increases the frequency, rate or extent of presynaptic membrane organization.
Identifier: GO:1901631
Synonyms: positive regulation of pre-synaptic membrane organization; positive regulation of presynaptic membrane organisation; up regulation of presynaptic membrane organisation; up regulation of presynaptic membrane organization; up-regulation of presynaptic membrane organisation; up-regulation of presynaptic membrane organization
Parent terms: is a positive regulation of cellular component organization; is a regulation of presynaptic membrane organization
Regulates: positively regulates presynaptic membrane organization
Aspect: biological process
Evidence codes: IEA electronic annotation; ISO sequence orthology; ISS sequence or structural similarity

Genes annotated directly (2):
- Apoe (apolipoprotein E): involved in, ISO
- Lrp4 (LDL receptor related protein 4): involved in, ISS; IEA; ISO
